Organism: Danio rerio
Source: Alliance of Genome Resources curated wild-type expression
Aspect: zebrafish anatomy

Genes expressed here (107):
- fhl2a (four and a half LIM domains 2a): (Pharyngula:High-pec, RNA in situ); (Hatching:Long-pec, RNA in situ)
- rbp1.2 (retinol binding protein 1, cellular, tandem duplicate 2): (Adult, immunohistochemistry) PMID:33251495
- gpr143 (G protein-coupled receptor 143): (Hatching:Long-pec, RNA in situ); (Pharyngula:Prim-25, RNA in situ); 2 more
- clmpa (CXADR like cell adhesion molecule a): (Hatching:Long-pec, RNA in situ) PMID:26420894
- pmelb (premelanosome protein b): (Hatching:Long-pec, RNA in situ) PMID:16024012
- qdpra (quinoid dihydropteridine reductase a): (Hatching:Long-pec, RNA in situ) PMID:30995231
- sema3fa (sema domain, immunoglobulin domain (Ig), short basic domain, secreted, (semaphorin) 3Fa): (Adult, RNA in situ) PMID:33595613; (Larval:Days 7-13, RNA in situ) PMID:33595613; 1 more
- gadd45aa (growth arrest and DNA damage inducible alpha a): (Pharyngula:High-pec, RNA in situ); (Hatching:Long-pec, RNA in situ)
- col9a2 (collagen type IX alpha 2 chain): (Pharyngula:Prim-15, RNA in situ); (Pharyngula:Prim-25, RNA in situ)
- pah (phenylalanine hydroxylase): (Larval:Protruding-mouth, RNA in situ) PMID:30995231; (Pharyngula:High-pec, RNA in situ); 3 more
- pmela (premelanosome protein a): (Pharyngula:Prim-25, RNA in situ); (Pharyngula:High-pec, RNA in situ); 3 more
- lifrb (LIF receptor subunit alpha b): (Hatching:Long-pec, RNA in situ) PMID:18201692
- crx (cone-rod homeobox): (Larval:Protruding-mouth, RNA in situ) PMID:16938888
- trpm1a (transient receptor potential cation channel, subfamily M, member 1a): (Larval:Day 5, RNA in situ) PMID:23908157; (Larval:Protruding-mouth, RNA in situ) PMID:23908157; 1 more
- gmps (guanosine monophosphate synthase): (Pharyngula:High-pec, RNA in situ); (Hatching:Long-pec, RNA in situ); 2 more
- tln1 (talin 1): (Pharyngula:Prim-15, RNA in situ) PMID:27634568
- lamb1a (laminin subunit beta 1a): (Hatching:Long-pec, RNA in situ) PMID:17525174
- st3gal4 (ST3 beta-galactoside alpha-2,3-sialyltransferase 4): (Pharyngula:Prim-25, RNA in situ) PMID:25534026; (Hatching:Long-pec, RNA in situ) PMID:25534026
- vps39 (VPS39 subunit of HOPS complex): (Larval:Day 5, RNA in situ) PMID:18077594
- lrata (lecithin retinol acyltransferase a): (Hatching:Long-pec, RNA in situ) PMID:17098734; (Larval:Protruding-mouth, RNA in situ) PMID:17098734
- rab38a (RAB38a, member RAS oncogene family): (Hatching:Long-pec, RNA in situ) PMID:26818140
- opa1 (OPA1 mitochondrial dynamin like GTPase): (Adult, RNA in situ) PMID:36428971
- rab32a (RAB32a, member RAS oncogene family): (Hatching:Long-pec, RNA in situ) PMID:26818140
- fis1 (fission, mitochondrial 1): (Larval:Days 7-13, RNA in situ) PMID:36428971; (Adult, RNA in situ) PMID:36428971
- rbp3 (retinol binding protein 3): (Larval:Protruding-mouth, RNA in situ) PMID:17200656; (Larval:Protruding-mouth, RNA in situ) PMID:28397687; 7 more
- olfm1b (olfactomedin 1b): (Larval:Protruding-mouth, RNA in situ) PMID:18667622
- slc24a4a (solute carrier family 24 member 4a): (Pharyngula:High-pec, RNA in situ); (Hatching:Long-pec, RNA in situ)
- otx2b (orthodenticle homeobox 2b): (Larval:Protruding-mouth, RNA in situ) PMID:16938888
- fhl2b (four and a half LIM domains 2b): (Hatching:Long-pec, RNA in situ); (Pharyngula:High-pec, RNA in situ)
- grem2b (gremlin 2, DAN family BMP antagonist b): (Pharyngula:Prim-15, RNA in situ) PMID:16921498; (Pharyngula:High-pec, RNA in situ) PMID:16921498; 2 more
- opn7d (opsin 7, group member d): (Adult, RNA in situ) PMID:26450929
- vangl2 (VANGL planar cell polarity protein 2): (Larval:Day 5, RNA in situ) PMID:27571019
- rlbp1b (retinaldehyde binding protein 1b): (Hatching:Long-pec, RNA in situ); (Hatching:Long-pec, RNA in situ) PMID:18701683; 7 more
- ctsd (cathepsin D): (Larval:Day 4, immunohistochemistry) PMID:21747967
- vps11 (VPS11 core subunit of CORVET and HOPS complexes): (Larval:Day 5, RNA in situ) PMID:21330665; (Larval:Day 5, immunohistochemistry) PMID:21330665
- m17 (IL-6 subfamily cytokine M17): (Larval:Protruding-mouth, RNA in situ) PMID:18201692; (Hatching:Long-pec, RNA in situ) PMID:18201692
- seta (SET nuclear proto-oncogene a): (Larval:Day 5, RNA in situ) PMID:27754889
- adamts10 (ADAM metallopeptidase with thrombospondin type 1 motif, 10): (Hatching:Long-pec, RNA in situ) PMID:36148008; (Larval:Protruding-mouth, RNA in situ) PMID:36148008
- aldh1a2 (aldehyde dehydrogenase 1 family, member A2): (Larval:Protruding-mouth, immunohistochemistry) PMID:16197938; (Hatching:Long-pec, immunohistochemistry) PMID:16197938; 1 more
- nr1h3 (nuclear receptor subfamily 1, group H, member 3): (Larval:Protruding-mouth, RNA in situ); (Larval:Day 4, RNA in situ)
- optn (optineurin): (Larval:Day 5, RNA in situ) PMID:26740941
- col9a1b (collagen, type IX, alpha 1b): (Pharyngula:Prim-25, RNA in situ); (Pharyngula:High-pec, RNA in situ); 2 more
- opa3 (outer mitochondrial membrane lipid metabolism regulator OPA3): (Larval:Protruding-mouth, RNA in situ) PMID:20627962
- cdh6 (cadherin 6): (Larval:Protruding-mouth, RNA in situ) PMID:18506771; (Hatching:Long-pec, RNA in situ) PMID:18506771
- slc45a2 (solute carrier family 45 member 2): (Pharyngula:Prim-15, RNA in situ); (Pharyngula:Prim-25, RNA in situ); 2 more
- gja1b (gap junction protein alpha 1b): (Pharyngula:Prim-15, RNA in situ); (Pharyngula:High-pec, RNA in situ); 3 more
- setb (SET nuclear proto-oncogene b): (Larval:Day 5, RNA in situ) PMID:27754889
- prom1b (prominin 1 b): (Hatching:Long-pec, RNA in situ) PMID:20503380
- bhlhe40 (basic helix-loop-helix family, member e40): (Hatching:Pec-fin, RNA in situ) PMID:16678499; (Larval:Protruding-mouth, RNA in situ) PMID:16678499; 9 more
- unc119b (unc-119 lipid binding chaperone B): (Larval:Day 4, immunohistochemistry) PMID:15593328
- syngr1a (synaptogyrin 1a): (Pharyngula:Prim-15, RNA in situ); (Pharyngula:High-pec, RNA in situ); 2 more
- fabp4b (fatty acid binding protein 4b): (Larval:Day 5, RNA in situ) PMID:18445037; (Hatching:Long-pec, RNA in situ) PMID:18445037
- ackr5 (atypical chemokine receptor 5): (Pharyngula:Prim-15, RNA in situ); (Pharyngula:High-pec, RNA in situ); 2 more
- dera (deoxyribose-phosphate aldolase (putative)): (Hatching:Long-pec, RNA in situ); (Pharyngula:High-pec, RNA in situ)
- rho (rhodopsin): (Larval:Day 5, immunohistochemistry) PMID:18077594
- cyp1b1 (cytochrome P450 family 1 subfamily B member 1): (Hatching:Long-pec, RNA in situ) PMID:28192799
- rbp5 (retinol binding protein 1a, cellular): (Pharyngula:High-pec, RNA in situ); (Hatching:Long-pec, RNA in situ)
- clcc1 (chloride channel CLIC like 1): (Larval:Protruding-mouth, RNA in situ) PMID:30157172
- rabep1 (rabaptin, RAB GTPase binding effector protein 1): (Pharyngula:Prim-25, immunohistochemistry) PMID:18364699
- mfrp (membrane frizzled-related protein): (Adult, immunohistochemistry) PMID:28002843
- tspan36 (tetraspanin 36): (Hatching:Pec-fin, RNA in situ) PMID:16603149
- lamc1 (laminin subunit gamma 1): (Hatching:Long-pec, RNA in situ) PMID:17525174
- fgf19 (fibroblast growth factor 19): (Pharyngula:Prim-15, RNA in situ) PMID:17000708
- trpm2 (transient receptor potential cation channel, subfamily M, member 2): (Larval:Protruding-mouth, RNA in situ) PMID:23908157
- kcnj13 (potassium inwardly rectifying channel subfamily J member 13): (Adult, RNA in situ) PMID:30846767
- dct (dopachrome tautomerase): (Larval:Day 5, RNA in situ) PMID:10985850; (Hatching:Long-pec, RNA in situ) PMID:10985850; 2 more
- tjp1a (tight junction protein 1a): (Pharyngula:Prim-25, immunohistochemistry) PMID:19074041
- thraa (thyroid hormone receptor alpha a): (Adult, RT-PCR) PMID:32541022
- pttg1ipb (PTTG1 interacting protein b): (Pharyngula:Prim-25, RNA in situ); (Hatching:Long-pec, RNA in situ); 2 more
- hps1 (HPS1 biogenesis of lysosomal organelles complex 3 subunit 1): (Pharyngula:High-pec, RNA in situ); (Pharyngula:Prim-25, RNA in situ); 2 more
- dtnbp1a (dystrobrevin binding protein 1a): (Pharyngula:Prim-15, RNA in situ); (Hatching:Long-pec, RNA in situ); 2 more
- trpm1b (transient receptor potential cation channel, subfamily M, member 1b): (Larval:Day 5, RNA in situ) PMID:23908157; (Larval:Protruding-mouth, RNA in situ) PMID:23908157
- impdh1b (inosine monophosphate dehydrogenase 1b): (Hatching:Long-pec, RNA in situ); (Pharyngula:High-pec, RNA in situ)
- lrp5 (low density lipoprotein receptor-related protein 5): (Adult, immunohistochemistry) PMID:33251495
- stra6 (signaling receptor and transporter of retinol STRA6): (Larval:Day 4, RNA in situ) PMID:18316031
- bcl2l10 (BCL2 like 10): (Larval:Protruding-mouth, RNA in situ) PMID:16603149
- pdlim4 (PDZ and LIM domain 4): (Pharyngula:Prim-15, RNA in situ) PMID:17045553
- sfrp2 (secreted frizzled-related protein 2): (Pharyngula:Prim-25, RNA in situ) PMID:24457098; (Hatching:Long-pec, RNA in situ) PMID:24457098
- ptp4a1 (protein tyrosine phosphatase 4A1): (Larval:Protruding-mouth, RNA in situ) PMID:23641863
- opn4b (opsin 4b): (Adult, RNA in situ) PMID:21833582
- thrab (thyroid hormone receptor alpha b): (Adult, RT-PCR) PMID:32541022
- rpe65a (retinoid isomerohydrolase RPE65 a): (Larval:Day 4, RNA in situ) PMID:17868371; (Hatching:Long-pec, RNA in situ) PMID:17868371; 3 more
- alx4b (ALX homeobox 4b): (Pharyngula:Prim-25, RNA in situ); (Pharyngula:Prim-15, RNA in situ); 2 more
- pnp4a (purine nucleoside phosphorylase 4a): (Pharyngula:Prim-15, RNA in situ); (Pharyngula:Prim-25, RNA in situ); 2 more
- lrp2a (low density lipoprotein receptor-related protein 2a): (Hatching:Long-pec, immunohistochemistry) PMID:21379331; (Hatching:Long-pec, immunohistochemistry) PMID:21455927; 1 more
- fgfr3 (fibroblast growth factor receptor 3): (Pharyngula:Prim-25, RNA in situ) PMID:23850987
- atp11a (ATPase phospholipid transporting 11A): (Larval:Day 4, RNA in situ) PMID:32344036; (Larval:Protruding-mouth, RNA in situ) PMID:32344036
- tfec (transcription factor EC): (Hatching:Pec-fin, RNA in situ) PMID:21932325
- rdh5 (retinol dehydrogenase 5 (11-cis/9-cis)): (Larval:Protruding-mouth, RNA in situ) PMID:16938888
- bace2 (beta-secretase 2): (Pharyngula:High-pec, RNA in situ); (Hatching:Long-pec, RNA in situ); 1 more
- tmem268 (transmembrane protein 268): (Pharyngula:Prim-15, RNA in situ); (Hatching:Long-pec, RNA in situ); 2 more
- nme4 (NME/NM23 nucleoside diphosphate kinase 4): (Hatching:Long-pec, RNA in situ); (Pharyngula:High-pec, RNA in situ); 2 more
- cyp4v2b (cytochrome P450, family 4, subfamily V, member 2b): (Juvenile:Days 45-89, RNA in situ) PMID:35616930
- llgl2 (LLGL scribble cell polarity complex component 2): (Larval:Protruding-mouth, immunohistochemistry) PMID:31015218; (Larval:Day 5, immunohistochemistry) PMID:31015218
- slc23a4 (solute carrier family 23 member 4): (Pharyngula:High-pec, RNA in situ); (Hatching:Long-pec, RNA in situ)
- tyrp1b (tyrosinase-related protein 1b): (Pharyngula:Prim-25, RNA in situ); (Hatching:Long-pec, RNA in situ); 5 more
- vim (vimentin): (Larval:Day 5, immunohistochemistry) PMID:9860133; (Adult, immunohistochemistry) PMID:9860133; 1 more
- rgrb (retinal G protein coupled receptor b): (Larval:Day 5, RNA in situ); (Hatching:Long-pec, RNA in situ); 3 more
- thrb (thyroid hormone receptor beta): (Adult, RT-PCR) PMID:32541022
- cxadr (CXADR cell adhesion molecule): (Larval:Day 4, immunohistochemistry) PMID:18062954
- col18a1a (collagen type XVIII alpha 1 chain a): (Larval:Protruding-mouth, RNA in situ) PMID:19895802
- pals1a (protein associated with LIN7 1, MAGUK p55 family member a): (Larval:Protruding-mouth, immunohistochemistry) PMID:19074041; (Pharyngula:Prim-25, immunohistochemistry) PMID:19074041
- lypc (ly6 domain containing, pigment cell): (Larval:Day 4, RNA in situ) PMID:26278158
- flncb (filamin C, gamma b (actin binding protein 280)): (Pharyngula:High-pec, RNA in situ); (Pharyngula:Prim-15, RNA in situ); 2 more
- col5a3a (collagen, type V, alpha 3a): (Larval:Protruding-mouth, RNA in situ) PMID:20647059
- myo5b (myosin VB): (Pharyngula:Prim-15, RNA in situ); (Hatching:Long-pec, RNA in situ); 2 more
- tyr (tyrosinase): (Hatching:Long-pec, RNA in situ) PMID:28192799

Structure: retinal pigmented epithelium
A monolayer of pigmented epithelium covering the neural retina; develops from the outer of the two layers of the optic cup.
Identifier: ZFA:0000144
Synonyms: pigmented epithelium; pigmented retina; pigmented retinal epithelium; PRE; RPE
Parent terms: is a anatomical entity; is a epithelium; part of retina
